microRNA set: leucyl-tRNA aminoacylation (GO:0006429)
Species: Mus musculus
Database: miEAA, GO Annotations indirect mature

microRNAs (27):
- mmu-miR-22-3p
- mmu-miR-125b-5p
- mmu-miR-670-5p
- mmu-miR-188-5p
- mmu-miR-5106
- mmu-miR-199a-3p
- mmu-miR-350-3p
- mmu-miR-199b-3p
- mmu-miR-1198-3p
- mmu-miR-339-5p
- mmu-miR-1951
- mmu-miR-694
- mmu-miR-540-3p
- mmu-miR-490-3p
- mmu-miR-370-3p
- mmu-miR-3061-5p
- mmu-miR-3059-5p
- mmu-miR-208a-5p
- mmu-miR-883b-5p
- mmu-miR-697
- mmu-miR-1904
- mmu-miR-351-5p
- mmu-miR-874-3p
- mmu-miR-125a-5p
- mmu-miR-3098-3p
- mmu-miR-3105-3p
- mmu-miR-875-3p
